Organism: Arabidopsis thaliana
Source: Gene Ontology annotations
Aspect: molecular function
Evidence codes: IBA biological aspect of ancestor; IDA direct assay; IEA electronic annotation; ISS sequence or structural similarity

Genes annotated directly (6):
- AT1G08110: enables, IDA PMID:27415831; IEA
- AT1G67280 (Glyoxalase/Bleomycin resistance protein/Dioxygenase superfamily protein): enables, IDA PMID:27415831; IEA; IBA
- DJ1D (Class I glutamine amidotransferase-like superfamily protein): enables, IEA
- DJ1F (Class I glutamine amidotransferase-like superfamily protein): enables, IDA PMID:23651081; IBA
- GLX1 (glyoxalase/bleomycin resistance protein/dioxygenase superfamily protein): enables, IDA PMID:27415831; IEA; ISS; IBA
- YLS5 (Class I glutamine amidotransferase-like superfamily protein): enables, IDA PMID:23651081; IBA

GO term: lactoylglutathione lyase activity
Catalysis of the reaction: (R)-S-lactoylglutathione = glutathione + methylglyoxal.
Identifier: GO:0004462
Parent terms: is a carbon-sulfur lyase activity
